# common cold

Organism: Rattus norvegicus
Source: Alliance of Genome Resources disease annotations
Evidence codes: IEA electronic annotation

An upper respiratory tract disease which involves inflammation of the mucous membranes of the nose, throat, eyes, and eustachian tubes with watery then purulent discharge. This is an acute contagious disease caused by rhinoviruses, human parainfluenza viruses, human respiratory syncytial virus, influenza viruses, adenoviruses, enteroviruses, or metapneumovirus.

Associated genes (26):
- Ifna4 (interferon, alpha 4): implicated via orthology, IEA based on IFNA2 (Hsa)
- Prdx5 (peroxiredoxin 5): marker via orthology, IEA based on PRDX5 (Hsa)
- Alox5 (arachidonate 5-lipoxygenase): marker via orthology, IEA based on ALOX5 (Hsa)
- LOC120103160 (interferon alpha-12-like): implicated via orthology, IEA based on IFNA2 (Hsa)
- LOC120103161 (interferon alpha-12-like): implicated via orthology, IEA based on IFNA2 (Hsa)
- Il1b (interleukin 1 beta): marker via orthology, IEA based on IL1B (Hsa)
- LOC120103159 (interferon alpha-12-like): implicated via orthology, IEA based on IFNA2 (Hsa)
- Il1rn (interleukin 1 receptor antagonist): implicated via orthology, IEA based on IL1RN (Hsa)
- LOC120103158 (interferon alpha-12-like): implicated via orthology, IEA based on IFNA2 (Hsa)
- Il10 (interleukin 10): implicated via orthology, IEA based on IL10 (Hsa)
- Cx3cl1 (C-X3-C motif chemokine ligand 1): implicated via orthology, IEA based on CX3CL1 (Hsa)
- Ifna5 (interferon, alpha 5): implicated via orthology, IEA based on IFNA2 (Hsa)
- Cxcl6 (C-X-C motif chemokine ligand 6): marker via orthology, IEA based on CXCL5 (Hsa)
- Defb3 (beta-defensin 3): marker via orthology, IEA based on DEFB4A (Hsa)
- Defb4 (defensin beta 4): marker via orthology, IEA based on DEFB4A (Hsa)
- Tslp (thymic stromal lymphopoietin): marker via orthology, IEA based on TSLP (Hsa)
- Il33 (interleukin 33): marker via orthology, IEA based on IL33 (Hsa)
- Il1a (interleukin 1 alpha): marker via orthology, IEA based on IL1A (Hsa)
- Ifna12l (interferon alpha 12 like): implicated via orthology, IEA based on IFNA2 (Hsa)
- Cxcl1 (C-X-C motif chemokine ligand 1): marker via orthology, IEA based on CXCL1 (Hsa)
- Defb5 (defensin beta 5): marker via orthology, IEA based on DEFB4A (Hsa)
- Alox5ap (arachidonate 5-lipoxygenase activating protein): marker via orthology, IEA based on ALOX5AP (Hsa)
- Ifna4l1 (interferon, alpha 4 like 1): implicated via orthology, IEA based on IFNA2 (Hsa)
- Cxcl3 (C-X-C motif chemokine ligand 3): marker via orthology, IEA based on CXCL1 (Hsa)
- Cxcl10 (C-X-C motif chemokine ligand 10): marker via orthology, IEA based on CXCL10 (Hsa)
- LOC120103162 (interferon alpha-1-like): implicated via orthology, IEA based on IFNA2 (Hsa)

Identifier: DOID:10459
Synonyms: acute coryza; acute nasopharyngitis; acute rhinitis; Acute viral rhinopharyngitis; Catarrh; Catarrhs
Parent terms: is a Enterovirus Infections; is a Respiratory Tract Infections; is a upper respiratory tract disease
